Organism: Bos taurus
Source: Gene Ontology annotations
Aspect: biological process
Evidence codes: IEA electronic annotation

Genes annotated directly (1):
- POU4F2 (POU class 4 homeobox 2): involved in, IEA

GO term: negative regulation of amacrine cell differentiation
Any process that stops, prevents or reduces the frequency, rate or extent of amacrine cell differentiation.
Identifier: GO:1902870
Synonyms: down regulation of amacrine cell differentiation; down regulation of amacrine neuron differentiation; down-regulation of amacrine cell differentiation; down-regulation of amacrine neuron differentiation; downregulation of amacrine cell differentiation; downregulation of amacrine neuron differentiation
Parent terms: is a negative regulation of neuron differentiation; is a regulation of amacrine cell differentiation
Regulates: negatively regulates amacrine cell differentiation
